Organism: Homo sapiens
Source: Enrichr library DisGeNET
Set type: genes associated with a disease
Resource: https://www.disgenet.org

Genes (352):
COL4A2, PFN1, GLRB, AARS2, WDR45, NDUFA10, PEX10, SUCLA2, ATXN8, HNRNPA1, PLA2G6, NOS3, GFAP, CSF1R, NDUFS2, COL4A1, UNC13A, NUS1, TBL2, PCLO, SLC6A8, CC2D2A, NSUN2, GRIA2, ERCC5,
ATP13A2, RNASEH2A, DAO, ALDH3A2, STUB1, ATP6V1E1, HTRA1, RAB27A, NDUFS6, IL18, BOLA3, OCLN, COX15, EIF2B3, ELN, PRNP, EIF2B4, CIT, GLRA1, LIMK1, ATP7A, PEX1, NEXMIF, ARG1, SDHA,
GRM7, JAM3, AMACR, XPA, TPI1, HSD17B10, SCN1B, RPGRIP1L, CYP7B1, IFT122, GRIK2, SMPD1, SACS, PPARGC1A, SIGMAR1, DHCR24, PSEN1, NDUFV2, ATP6V1A, PLCB1, TRMT5, SNX14, PLCD1, TMEM126B, ARX,
TREX1, TIMMDC1, NSD1, TIMM8A, DARS2, MT-TL1, MLC1, MT-TF, CLPB, PEX13, HLA-DRB1, NACC1, ATP6AP2, NDUFS1, SQSTM1, STXBP1, RPA1, SPG7, FRRS1L, NDUFS4, GRIA1, OPRM1, NADK2, TXN2, NARS2,
KIF7, PEX7, UBQLN2, MT-TK, MAN2B1, NTNG1, PHGDH, PIGN, GJA1, RAD50, ATM, SLC2A1, KIF1C, C19orf12, WWOX, IGFALS, ATP6V0A2, TREM2, EXOSC3, ARL6IP1, PON3, PGAP1, KDM5C, NEFH, CLP1,
CDKL5, TELO2, MFF, GAA, HSP90B2P, SDHAF1, GPHN, ZNF592, SPG11, PQBP1, NDUFAF5, FIG4, EIF2B2, BCS1L, ATXN8OS, ENTPD1, TSEN54, ERCC6, GBE1, STN1, B4GAT1, NDUFAF1, PRPH, ZNF335, LTA,
NDUFV1, PPT1, NUP62, PPP1R15B, FGFR1, UNC80, FUS, POLA1, PYCR2, GCDH, TUBB3, KRAS, SNORD118, PEX12, VAPB, POLR3A, ATRX, CFAP410, FTL, RNU4ATAC, TMEM67, NDUFB9, GFM1, PMPCA, SUZ12,
DCTN1, CYP27A1, VCP, TBP, AARS1, TARDBP, ROGDI, SLC25A12, NDUFA11, NDUFA12, CLIP2, POMGNT1, SLC13A5, CNR1, MARS2, PEX3, NT5E, DLD, HLA-C, IFIH1, EIF2B5, MT-TI, FOXG1, HTR2A, RNASEH2B,
AGA, HEPACAM, EIF2B1, NDUFA1, GUF1, RFT1, TAF15, NOTCH3, ERCC4, HPRT1, TTR, PPT2, RETREG1, GRIK3, NIPA1, PNPLA8, VPS11, MATR3, LMNB1, GJC2, PEX16, POLR3B, RAB18, ATXN2, PON2,
NDUFAF4, NEK1, ARNT2, RFC2, CCNF, EML1, ATL1, ECHS1, C9orf72, IL6, SPR, NDUFB3, CTSD, GARS1, PEX2, PEX5, ASPA, TBK1, GTF2I, PAX5, TPK1, MT-ND1, EZH2, RPIA, INPP5K,
CHMP1A, L1CAM, SGCG, GTF2IRD1, SDHD, CASK, ISCA2, SPAST, EPHA4, FOXRED1, SLC2A3, NPC1, FXN, DNMT1, TBC1D20, NDUFA2, ATXN1, KCNT1, NDUFS7, REEP1, ITM2B, PEX19, NDUFAF2, APOE, TAF2,
SERAC1, FAR1, TCTN2, OPTN, ADAR, HIKESHI, ABCC8, ERCC2, SOD1, SPG16, GLE1, RCC1, SIL1, ERCC3, DARS1, SAMHD1, CHCHD10, ABHD12, GAN, UBA5, COX10, TYROBP, MED25, NPC2, BSCL2,
OPHN1, ALS2, NUBPL, PON1, ANK3, RAB3GAP2, ATXN7, SURF1, IKBKG, AFG2A, NAGA, PEX26, SLC25A22, GABBR2, MECP2, RNASEH2C, PEX6, NDUFS8, NDUFS3, GBA2, CHMP2B, SLC39A14, AFG3L2, OPA3, CTC1,
SGCD, ANG, SUMF1, SLC17A5, NDUFA9, PEX11B, EED, NDUFAF6, NDUFAF3, PNPLA6, AMPD2, BAZ1B, GBA1, WDR73, SFXN1, PEX14, ERBB4, FOXP3, PANK2, MED17, GRM2, HTT, SOX10, DNAJC6, RAB3GAP1,
MT-TP, SLC6A5

Gene list: Muscle Spasticity
